Term: cerebellum
Species: Mus musculus
Database: TISSUES (Jensen lab), knowledge channel; confidence from 1 to 5
Description: A large dorsally projecting part of the brain concerned especially with the coordination of muscles and the maintenance of bodily equilibrium, situated between the brain stem and the back of the cerebrum , and formed in humans of two lateral lobes and a median lobe.
Identifier: BTO:0000232
Parent terms: part of metencephalon
Child terms with annotated genes: hypophysis (69)
Aspect: BrendaTissueOBO

Genes annotated directly: confidence 4, UniProtKB-RC (120):
- Snap47 (synaptosomal-associated protein, 47)
- Arpc1b (actin related protein 2/3 complex, subunit 1B)
- Steep1 (STING1 ER exit protein 1)
- Dipk1a (divergent protein kinase domain 1A)
- Myh14 (myosin, heavy polypeptide 14)
- Nadk2 (NAD kinase 2, mitochondrial)
- Nars2 (asparaginyl-tRNA synthetase 2 (mitochondrial)(putative))
- Atp5mg (ATP synthase membrane subunit g)
- Pgap4 (post-GPI attachment to proteins GalNAc transferase 4)
- Dcaf12l1 (DDB1 and CUL4 associated factor 12-like 1)
- Atf7ip (activating transcription factor 7 interacting protein)
- Xpo7 (exportin 7)
- Rnf170 (ring finger protein 170)
- Ep400 (E1A binding protein p400)
- Hsd17b12 (hydroxysteroid (17-beta) dehydrogenase 12)
- Scg5 (secretogranin V)
- Scai (suppressor of cancer cell invasion)
- Zic4 (zinc finger protein of the cerebellum 4)
- Tmem123 (transmembrane protein 123)
- Cert1 (ceramide transporter 1)
- Plbd2 (phospholipase B domain containing 2)
- Arl6ip5 (ADP-ribosylation factor-like 6 interacting protein 5)
- Rnf20 (ring finger protein 20)
- Acd (adrenocortical dysplasia)
- Zdhhc20 (zinc finger, DHHC domain containing 20)
- Necap1 (NECAP endocytosis associated 1)
- Smg9 (SMG9 nonsense mediated mRNA decay factor)
- Cd40 (CD40 antigen)
- Immp1l (IMP1 inner mitochondrial membrane peptidase-like (S. cerevisiae))
- Mindy2 (MINDY lysine 48 deubiquitinase 2)
- Scg3 (secretogranin III)
- Unc13c (unc-13 homolog C)
- Paqr4 (progestin and adipoQ receptor family member IV)
- Sorbs2 (sorbin and SH3 domain containing 2)
- Reln (reelin)
- Tmem176a (transmembrane protein 176A)
- Ptgr2 (prostaglandin reductase 2)
- Pomk (protein-O-mannose kinase)
- Sugt1 (SGT1, suppressor of G2 allele of SKP1 (S. cerevisiae))
- Arf2 (ARF GTPase 2)
- Ablim2 (actin-binding LIM protein 2)
- Tmem9 (transmembrane protein 9)
- Poglut2 (protein O-glucosyltransferase 2)
- Ap1s2 (adaptor-related protein complex 1, sigma 2 subunit)
- Ppp1r15b (protein phosphatase 1, regulatory subunit 15B)
- Marchf1 (membrane associated ring-CH-type finger 1)
- Mef2a (myocyte enhancer factor 2A)
- Larp6 (La ribonucleoprotein 6, translational regulator)
- Ahcyl1 (S-adenosylhomocysteine hydrolase-like 1)
- Aptx (aprataxin)
- Agpat5 (1-acylglycerol-3-phosphate O-acyltransferase 5)
- Btbd17 (BTB domain containing 17)
- Sgip1 (SH3-domain GRB2-like (endophilin) interacting protein 1)
- Azi2 (5-azacytidine induced gene 2)
- Rrp8 (ribosomal RNA processing 8)
- Olfm3 (olfactomedin 3)
- Ifi211 (interferon activated gene 211)
- Rgs17 (regulator of G-protein signaling 17)
- Homer2 (homer scaffolding protein 2)
- Zic2 (zinc finger protein of the cerebellum 2)
- Cdip1 (cell death inducing Trp53 target 1)
- Hrh1 (histamine receptor H1)
- Doc2b (double C2, beta)
- Ndn (necdin, MAGE family member)
- Hectd3 (HECT domain E3 ubiquitin protein ligase 3)
- Grid2ip (glutamate receptor, ionotropic, delta 2 (Grid2) interacting protein 1)
- Nefl (neurofilament, light polypeptide)
- Trim2 (tripartite motif-containing 2)
- Pigm (phosphatidylinositol glycan anchor biosynthesis, class M)
- Zfp706 (zinc finger protein 706)
- AU040320 (expressed sequence AU040320)
- Dact1 (dishevelled-binding antagonist of beta-catenin 1)
- Mospd2 (motile sperm domain containing 2)
- St18 (suppression of tumorigenicity 18)
- Taco1 (translational activator of mitochondrially encoded cytochrome c oxidase I)
- Ubash3b (ubiquitin associated and SH3 domain containing, B)
- Atic (5-aminoimidazole-4-carboxamide ribonucleotide formyltransferase/IMP cyclohydrolase)
- Ube2w (ubiquitin-conjugating enzyme E2W (putative))
- Ptdss2 (phosphatidylserine synthase 2)
- Adam15 (ADAM metallopeptidase domain 15)
- Chst15 (carbohydrate sulfotransferase 15)
- Ezh1 (enhancer of zeste 1 polycomb repressive complex 2 subunit)
- Ubxn10 (UBX domain protein 10)
- Ermn (ermin, ERM-like protein)
- Lmbr1l (limb region 1 like)
- Tmem68 (transmembrane protein 68)
- Rrp7a (ribosomal RNA processing 7 homolog A)
- Wdr48 (WD repeat domain 48)
- Pigv (phosphatidylinositol glycan anchor biosynthesis, class V)
- Stom (stomatin)
- Anp32a (acidic nuclear phosphoprotein 32 family member A)
- Bicd1 (BICD cargo adaptor 1)
- Mef2d (myocyte enhancer factor 2D)
- Eif2d (eukaryotic translation initiation factor 2D)
- Msmo1 (methylsterol monoxygenase 1)
- Slc66a2 (solute carrier family 66 member 2)
- Gapdh (glyceraldehyde-3-phosphate dehydrogenase)
- Abca5 (ATP-binding cassette, sub-family A member 5)
- Serinc3 (serine incorporator 3)
- Kmt5b (lysine methyltransferase 5B)
- Ctdspl2 (CTD small phosphatase like 2)
- Nefm (neurofilament, medium polypeptide)
- Pex26 (peroxisomal biogenesis factor 26)
- Map9 (microtubule-associated protein 9)
- Nfam1 (Nfat activating molecule with ITAM motif 1)
- Ciapin1 (cytokine induced apoptosis inhibitor 1)
- Selenom (selenoprotein M)
- Ncaph2 (non-SMC condensin II complex, subunit H2)
- Cdc42se2 (CDC42 small effector 2)
- Marcksl1 (MARCKS-like 1)
- Zic3 (zinc finger protein of the cerebellum 3)
- Napa (N-ethylmaleimide sensitive fusion protein attachment protein alpha)
- Mmgt1 (membrane magnesium transporter 1)
- Epdr1 (ependymin related 1)
- Ccndbp1 (cyclin D-type binding-protein 1)
- Ndufv2 (NADH:ubiquinone oxidoreductase core subunit V2)
- Gpbp1 (GC-rich promoter binding protein 1)
- Ssr2 (signal sequence receptor, beta)
- Slc60a1 (solute carrier family 60 member 1)
- Polr3k (polymerase (RNA) III (DNA directed) polypeptide K)

Further genes annotated to more specific terms (63):
- Tmx1 (thioredoxin-related transmembrane protein 1)
- Zfp2 (zinc finger protein 2)
- Gh (growth hormone)
- Rlim (ring finger protein, LIM domain interacting)
- Vip (vasoactive intestinal polypeptide)
- Cga (glycoprotein hormones, alpha subunit)
- Csgalnact1 (chondroitin sulfate N-acetylgalactosaminyltransferase 1)
- Pcsk1 (proprotein convertase subtilisin/kexin type 1)
- Pitx2 (paired-like homeodomain transcription factor 2)
- Pdcd10 (programmed cell death 10)
- Resp18 (regulated endocrine-specific protein 18)
- Hus1 (HUS1 checkpoint clamp component)
- Srprb (signal recognition particle receptor, B subunit)
- Zup1 (zinc finger containing ubiquitin peptidase 1)
- Nup50 (nucleoporin 50)
- Vwa5a (von Willebrand factor A domain containing 5A)
- Shld1 (shieldin complex subunit 1)
- Deaf1 (DEAF1, transcription factor)
- Nr2f6 (nuclear receptor subfamily 2, group F, member 6)
- Rrp1 (ribosomal RNA processing 1)
- Pcmtd2 (protein-L-isoaspartate (D-aspartate) O-methyltransferase domain containing 2)
- Mapk6 (mitogen-activated protein kinase 6)
- Pomc (pro-opiomelanocortin-alpha)
- Lrrcc1 (leucine rich repeat and coiled-coil domain containing 1)
- Sybu (syntabulin (syntaxin-interacting))
- Casp4 (caspase 4, apoptosis-related cysteine peptidase)
- Uqcc1 (ubiquinol-cytochrome c reductase complex assembly factor 1)
- Orai3 (ORAI calcium release-activated calcium modulator 3)
- Cpa4 (carboxypeptidase A4)
- Pitx1 (paired-like homeodomain transcription factor 1)
- Pcsk2 (proprotein convertase subtilisin/kexin type 2)
- Rnf41 (ring finger protein 41)
- Krr1 (KRR1 small subunit processome component)
- Capns1 (calpain, small subunit 1)
- Lhx3 (LIM homeobox protein 3)
- P2rx2 (purinergic receptor P2X, ligand-gated ion channel, 2)
- Zfp697 (zinc finger protein 697)
- Pou1f1 (POU domain, class 1, transcription factor 1)
- Ncor1 (nuclear receptor co-repressor 1)
- Trhr (thyrotropin releasing hormone receptor)
- Gmppb (GDP-mannose pyrophosphorylase B)
- Crhbp (corticotropin releasing hormone binding protein)
- Crhr1 (corticotropin releasing hormone receptor 1)
- Rpusd4 (RNA pseudouridylate synthase domain containing 4)
- Spsb1 (splA/ryanodine receptor domain and SOCS box containing 1)
- Nhlrc3 (NHL repeat containing 3)
- Mif (macrophage migration inhibitory factor (glycosylation-inhibiting factor))
- Mbtps1 (membrane-bound transcription factor peptidase, site 1)
- Vps52 (VPS52 GARP complex subunit)
- Alg8 (ALG8 alpha-1,3-glucosyltransferase)
- Pld5 (phospholipase D family member 5)
- Hdac8 (histone deacetylase 8)
- Tkt (transketolase)
- Kcnma1 (potassium large conductance calcium-activated channel, subfamily M, alpha member 1)
- Ap3m2 (adaptor-related protein complex 3, mu 2 subunit)
- Ubap1 (ubiquitin-associated protein 1)
- Igsf1 (immunoglobulin superfamily, member 1)
- Snupn (snurportin 1)
- Fshb (follicle stimulating hormone beta)
- Chgb (chromogranin B)
- Rgs16 (regulator of G-protein signaling 16)
- Gpr22 (G protein-coupled receptor 22)
- Orc3 (origin recognition complex, subunit 3)
